Organism: Homo sapiens
Source: Gene Ontology annotations
Aspect: biological process
Evidence codes: IBA biological aspect of ancestor; IDA direct assay; IEA electronic annotation; IMP mutant phenotype; ISS sequence or structural similarity; NAS non-traceable author statement; TAS traceable author statement

Genes annotated directly (25):
- TTN (titin): involved in, IMP PMID:11846417; NAS PMID:16407954; IMP PMID:9804419; IMP PMID:9817758; 2 more
- ACTN2 (actinin alpha 2): involved in, IMP PMID:25433700
- MYOM2 (myomesin 2): involved in, IMP PMID:33033063; IBA
- MYH3 (myosin heavy chain 3): involved in, NAS (occurs in embryo; part of embryo development) PMID:16642020
- TPM1 (tropomyosin 1): involved in, IMP PMID:11273725
- FLNC (filamin C): involved in, IMP PMID:34405687
- SYNPO2L (synaptopodin 2 like): involved in, ISS PMID:29206857
- SIX4 (SIX homeobox 4): involved in, ISS; IEA
- CSRP3 (cysteine and glycine rich protein 3): involved in, IMP (occurs in heart) PMID:12507422; IBA; IEA
- MYPN (myopalladin): involved in, IMP PMID:11309420
- CASQ1 (calsequestrin 1): involved in, ISS; IEA
- MYOZ1 (myozenin 1): involved in, IBA; IEA; ISS PMID:18846255
- ANKRD1 (ankyrin repeat domain 1): involved in, NAS PMID:11309420
- KRT19 (keratin 19): involved in, IDA PMID:16000376
- MYOZ2 (myozenin 2): involved in, ISS (occurs in heart); IBA; IEA
- MYLK3 (myosin light chain kinase 3): involved in, ISS; IBA; IEA
- LMOD2 (leiomodin 2): involved in, IMP PMID:18403713; IEA
- BMP10 (bone morphogenetic protein 10): involved in, ISS; IEA
- CASQ2 (calsequestrin 2): involved in, IEA
- OBSCN (obscurin, cytoskeletal calmodulin and titin-interacting RhoGEF): involved in, TAS PMID:18782775
- MYH6 (myosin heavy chain 6): involved in, ISS
- TCAP (titin-cap): involved in, NAS PMID:16407954; TAS PMID:17921333; IMP PMID:9817758
- CAPN3 (calpain 3): involved in, ISS
- FLII (FLII actin remodeling protein): involved in, IEA
- PLEC (plectin): involved in, IEA

Genes annotated directly: involved in, IBA (15):
MYOM3, WDR1, MYBPC1, TNNT2, CSRP2, TNNT1, MYOM1, MYBPC2, TNNT3, KRT8, MYOZ3, MYBPC3, CSRP1, MYBPH, FHOD3

Complexes and other annotated entities (1):
- Titin-Telethonin complex: involved in, NAS PMID:16407954

GO term: sarcomere organization
The myofibril assembly process that results in the organization of muscle actomyosin into sarcomeres. The sarcomere is the repeating unit of a myofibril in a muscle cell, composed of an array of overlapping thick and thin filaments between two adjacent Z discs.
Identifier: GO:0045214
Synonyms: sarcomere alignment; sarcomere organisation
Parent terms: is a actomyosin structure organization; part of myofibril assembly
